Gene list: GOBP_PROTEIN_STORAGE
Species: Mus musculus
Database: MSigDB 2026.2.Mm, GO biological process
Description: protein storage
Exact source: GO:0140089

Members (5):
Khdc3 Padi6 Ooep Tle6 Nlrp5
